Organism: Rattus norvegicus
Source: Rat Genome Database disease ontology annotations
Evidence codes: ISO sequence orthology

Genes annotated directly (1):
- Tgfb1 (transforming growth factor, beta 1): ISO from CTD PMID:29483653

Disease: Posterior Leukoencephalopathy Syndrome
A condition that is characterized by HEADACHE; SEIZURES; and visual loss with edema in the posterior aspects of the CEREBRAL HEMISPHERES, such as the BRAIN STEM. Generally, lesions involve the white matter (nerve fibers) but occasionally the grey matter (nerve cell bodies).
Identifier: DOID:9001074
Synonyms: Posterior leukoencephalopathy syndromes; Posterior reversible encephalopathy syndrome; Posterior reversible leukoencephalopathy syndrome
Parent terms: is a syndrome; is a Leukoencephalopathies; is a hypertensive encephalopathy
